Organism: Homo sapiens
Source: ChEA3 tissue library, prostate
Content: genes co-expressed with the factor in samples of this tissue

Co-expressed genes (300):
CHRNB1, PDXK, VSIR, PDE4A, AMOTL2, RFLNB, BARHL2, TNFSF9, KIFC3, NKX2-8, B4GALNT1, CAVIN1, ADAMTSL5, NKX2-1, RPL31P11, AGPAT2, ATP10A, RUSC2, CCR10, CERCAM, NAB2, TNFRSF1A, ANKRD9, NFKB2, CEBPB,
FOXE1, RAB34, FBXO27, MELTF, SLC2A6, DPP9, EFHD2, MMP17, SLC16A13, SBK3, SMOX, TMEFF1, PPCDC, CHAC1, IGDCC4, TOR4A, TEX36, ITPKA, AIFM2, ACOT4, BCAT1, CD70, RELB, MSLNL, AVPI1,
C19orf33, TEAD4, PNMA2, AKR1B1, ORAI1, AMFR, LHX1, NXN, MISP, PDE4DIPP1, ANKRD33B, MAFG, MEIS3P1, IL27RA, ARHGAP45, MYO1C, SACK1G, KIRREL1, CNTNAP1, TRIM16L, CSF1, SEMA4B, RP1-186E20.1, AXL, PLPPR3,
CLDN9, OSMR, KIRREL2, CNN2, NFATC2IP, FBXO17, IGFBPL1, UCHL1, SEMA6B, LY6K, RCE1, TUBB6, AP5B1, RBMS2, IL11, COMMD4, ABHD15, RP11-736N17.11, SSH1, CDKN2A, CBARP, CPNE2, ARPC1B, TRNP1, KCNK15,
PROSER2, CGAS, FMNL1, YBX2P1, UPP1, AC009238.8, PSORS1C2, PLEKHG4, SLC1A5, LDLR, MED15, ZDHHC7, MARS1, HEATR5A, PITPNM2, ANKRD2, YY1, P2RY6, CMIP, CDC34, MAPK3, TBXA2R, NAGS, HOXB9, WDR62,
VAC14, AJUBA, PRTFDC1, HOXB7, RPL13AP20, NTN1, FLII, MFSD12, MICAL3, NNMT, GPC1, RP11-435I10.3, AC090505.5, PLIN3, WDR18, RPL12P37, SHKBP1, ICAM1, GRAMD1B, PSAT1, GNB5, TPGS1, ADD2, FANCA, RHOD,
GTPBP2, SLC39A1, LLGL1, SLC5A10, ERLN, POLG, LRP10, PHF19, THAP7, PI4K2A, CAMK1D, AC009237.17, AC009238.7, B3GNT9, ARHGAP23, C1QL1, GIPC1, CABYR, PLEKHG4B, MYBL1, NFKBIE, FADS3, CH17-296N19.1, TLN1, FAM24B,
CES2, CDC37P1, PKM, EHD2, ZNF219, BMAL1, BID, REXO1, NFKBIB, PFN1, RPL29P3, QPCTL, RP11-47G11.2, CCN5, NPBWR1, LAMA1, DNM1, G6PD, TSPAN4, CFL2, COCH, HIC2, FGFR4, STX2, TRIM16,
NKX2-4, CCDC63, MTCL1, PRDM13, NAGPA, MUS81, RP11-686D22.3, FOXD1, LRRC20, SYDE1, PVR, SH3GL1, RARG, PDLIM2, INF2, CT83, SLC17A8, CTB-102L5.4, TBC1D22A, IKBIP, TRAF2, SYT12, RHOF, SHC1, LMNA,
DBNDD2, C11orf86, LMNB2, ZFYVE19, TEDC1, ADCY7, RPSAP71, TPGS2, JOSD1, ZNF488, CARM1, ABCC10, AL928654.7, DAW1, SH3KBP1, CALB2, MYO3A, MGAT5B, TEKTIP1, GLIS2, MAP2K2, BEGAIN, GOLGA8T, PIP5KL1, RTN4R,
FAM167A, CRIM1, CTD-2319I12.3, GKN1, TWIST2, RBM42, CTSLP1, ARL14EPL, IER3, SLC48A1, SLFN11, TNFRSF12A, SETD1A, SLC16A5, MED22, HPCAL1, ADCY3, RCCD1, AURKB, RELT, ST3GAL2, BCL9L, ASB6, GNL1, RAB15,
PI4KAP2, FSD1, SHISA7, IFI27L2, WDR1, ALPG, CLCN7, TRMT61A, PYGL, DHCR7, LRFN4, XRCC3, PPP2R3C, PLAAT1, MCM5, NEK8, PPP4C, MMP24, PLAG1, FHOD1, YWHAEP7, DDX19B, LTB4R2, SLC9A7P1, UBTD1

Transcription factor: JDP2 (Jun dimerization protein 2)
